Organism: Mus musculus
Source: miEAA, miRWalk GO mature

microRNAs (9):
mmu-miR-425-5p, mmu-miR-301b-3p, mmu-miR-340-5p, mmu-miR-758-3p, mmu-miR-223-3p, mmu-miR-181b-5p, mmu-miR-9-5p, mmu-miR-503-5p, mmu-miR-149-5p

microRNA set: GO0046007 negative regulation of activated t cell proliferation
